Gene set: PMC10472599__F8
Species: Homo sapiens
Database: Harmonizome dataset PFOCR Pathway Figure Associations 2024
Description: Single-cell transcriptomics reveals multiple chemoresistant properties in leukemic stem and progenitor cells in pediatric AML (Pathway Figure Optical Character Recognition, )
Study: PMC10472599
Link: https://pfocr.wikipathways.org/figures/PMC10472599__F8.html
Set type: pathway
Association: protein-pathway associations extracted from figures in published literature
Measurement: association by literature curation

Genes (10):
- MTOR (mechanistic target of rapamycin kinase)
- CD69 (CD69 molecule)
- CCND1 (cyclin D1)
- CXCL12 (C-X-C motif chemokine ligand 12)
- CXCR4 (C-X-C motif chemokine receptor 4)
- TP53 (tumor protein p53)
- MSC (musculin)
- CDK6 (cyclin dependent kinase 6)
- CD34 (CD34 molecule)
- SET (SET nuclear proto-oncogene)
